Heteropneustes fossilis: curated Gene Ontology annotations
Source: UniProt-GOA
Evidence codes: ISS sequence or structural similarity

follicle-stimulating hormone activity (molecular function, GO:0016913)
- V5QQK2 (Glycoprotein hormone subunit beta domain-containing protein): enables, ISS

follicle-stimulating hormone receptor binding (molecular function, GO:0031762)
- V5QSM4 (Glycoprotein hormone subunit beta domain-containing protein): enables, ISS
- V5QQK2: enables, ISS

lutropin-choriogonadotropic hormone receptor binding (molecular function, GO:0031775)
- V5QSM4: enables, ISS

protein heterodimerization activity (molecular function, GO:0046982)
- V5QSM4: enables, ISS
- V5QQT1 (Glycoprotein hormones alpha chain): enables, ISS

cytoplasm (cellular component, GO:0005737)
- rps16 (Small ribosomal subunit protein uS9): located in, ISS

extracellular region (cellular component, GO:0005576)
- gh (Somatotropin): located in, ISS

hyperosmotic salinity response (biological process, GO:0042538)
- gh: involved in, ISS

positive regulation of androgen secretion (biological process, GO:2000836)
- V5QSM4: involved in, ISS
- V5QQK2: involved in, ISS

positive regulation of estradiol secretion (biological process, GO:2000866)
- V5QSM4: involved in, ISS
- V5QQK2: involved in, ISS

positive regulation of gene expression (biological process, GO:0010628)
- V5QSM4: involved in, ISS
- V5QQK2: involved in, ISS

response to L-arginine (biological process, GO:1903576)
- gh: involved in, ISS

response to peptide hormone (biological process, GO:0043434)
- gh: involved in, ISS

response to starvation (biological process, GO:0042594)
- gh: involved in, ISS
